Organism: Homo sapiens
Source: miEAA, miRPathDB GO Biological process mature

microRNAs (1):
hsa-miR-182-5p

microRNA set: tubulin deacetylation
